RNA export from nucleus
Saccharomyces cerevisiae S288C, Gene Ontology annotations

The directed movement of RNA from the nucleus to the cytoplasm.

Identifier: GO:0006405
Synonyms: RNA export from cell nucleus; RNA export out of nucleus; RNA transport from nucleus to cytoplasm; RNA-nucleus export
Parent terms: is a RNA transport; is a nuclear export
Child terms with annotated genes: mRNA export from nucleus (63); tRNA export from nucleus (21)
Aspect: biological process
Evidence codes: IBA biological aspect of ancestor; IMP mutant phenotype

Genes annotated directly (3):
- YRB1 (Ran GTPase-binding protein YRB1): involved in, IMP PMID:7489726
- NUP159 (FG-nucleoporin NUP159): involved in, IMP PMID:11352936
- NSP1 (FG-nucleoporin NSP1): involved in, IMP PMID:11352936; IBA

Genes annotated directly: involved in, IBA (10):
- NUP188 (Nup188p)
- NUP170 (Nup170p)
- GLE2 (RNA export factor GLE2)
- NUP100 (FG-nucleoporin NUP100)
- NUP116 (FG-nucleoporin NUP116)
- NUP1 (FG-nucleoporin NUP1)
- NUP145 (nucleocytoplasmic transporter NUP145)
- NUP157 (Nup157p)
- MSN5 (karyopherin MSN5)
- NUP49 (FG-nucleoporin NUP49)

Further genes annotated to more specific terms (64):
- STO1 (Sto1p)
- NUP85 (Nup85p)
- LOS1 (Ran GTPase-binding protein LOS1)
- NAB2 (mRNA-binding protein NAB2)
- GSP2 (Ran GTPase GSP2)
- THP2 (Thp2p)
- SUS1 (Sus1p)
- THO1 (Tho1p)
- TEX1 (Tex1p)
- SAC3 (Sac3p)
- SSL2 (TFIIH/NER complex ATPase/helicase subunit SSL2)
- CEX1 (COPI-interacting protein CEX1)
- NUP60 (FG-nucleoporin NUP60)
- DBP5 (ATP-dependent RNA helicase DBP5)
- IST3 (U2 snRNP complex subunit IST3)
- MEX67 (Mex67p)
- SXM1 (Sxm1p)
- NUP120 (Nup120p)
- PML1 (Pml1p)
- GLE1 (nucleoporin GLE1)
- CBC2 (nuclear cap-binding protein subunit CBC2)
- SEM1 (proteasome regulatory particle lid subunit SEM1)
- TEF1 (translation elongation factor EF-1 alpha)
- CDC31 (centrin)
- SRM1 (Ran guanyl-nucleotide exchange factor)
- NUP84 (Nup84p)
- ASM4 (FG-nucleoporin ASM4)
- UBP15 (ubiquitin-specific protease UBP15)
- YRA2 (Yra2p)
- THO2 (Tho2p)
- ZDS1 (Zds1p)
- GSP1 (Ran GTPase GSP1)
- PSE1 (importin PSE1)
- NUP42 (FG-nucleoporin NUP42)
- SGF73 (deubiquitination module subunit SGF73)
- YRA1 (RNA-binding protein YRA1)
- SPN1 (transcription factor SPN1)
- THP1 (Thp1p)
- TEF2 (translation elongation factor EF-1 alpha)
- RNA1 (GTPase-activating protein RNA1)
- NUP133 (Nup133p)
- SUB2 (ATP-dependent RNA helicase SUB2)
- MRD1 (RNA-binding ribosome biosynthesis protein MRD1)
- MFT1 (Mft1p)
- GFD1 (Gfd1p)
- HMT1 (protein-arginine omega-N methyltransferase HMT1)
- HRB1 (mRNA-binding protein)
- HPR1 (Hpr1p)
- NUP82 (linker nucleoporin NUP82)
- NUP2 (nucleoporin NUP2)
- MTR2 (Mtr2p)
- MLP2 (Mlp2p)
- UTP8 (Utp8p)
- GBP2 (single-stranded telomeric DNA-binding/mRNA-binding protein)
- SPT6 (chromatin-remodeling histone chaperone SPT6)
- SOL1 (Sol1p)
- UTP22 (rRNA-processing protein UTP22)
- RSP5 (NEDD4 family E3 ubiquitin-protein ligase)
- UTP9 (Utp9p)
- ENP1 (snoRNA-binding rRNA-processing protein ENP1)
- MLP1 (Mlp1p)
- NIC96 (linker nucleoporin NIC96)
- SOL2 (Sol2p)
- CRM1 (exportin CRM1)
